GBX2 (gastrulation brain homeobox 2)
Homo sapiens, ChEA3 tissue library, all tissues

Content: genes co-expressed with the factor in samples of this tissue

Co-expressed genes (300):
YWHAEP7, KLHL35, CARS2, AC097523.3, PRMT8, NUTM2HP, THBS3, EIF4A2P2, CLNK, SCRT1, NKAP, ZMYND12, SH2D3A, FDX2, RP11-302B13.1, LHX1, RP11-304C12.4, CT45A11P, KCNA6, ABHD6, OLIG3, VPS37D, PRIMA1, GAREM2, RHBDL3,
UCHL1, RP11-11M20.2, RPS6P7, SH3PXD2B, CNTN2, ZFHX4, PTDSS2, GS1-393G12.13, TMEM200C, RPL39P38, MTCYBP21, ZNF791, LSM14B, BBC3, RP11-283C24.2, ADGRL2, TMEM63C, DCLK2, ATP1B4, PSMD4, IRX1, AGAP10P, RP11-274B21.4, FIMP1, NEDD8,
SAT2, HMGA2, PTN, EFNA3, DPYSL4, AC073610.5, RUFY3, GPHRA, MAP6, IGFBPL1, FZD3, RP11-530A18.1, PANX3, FAM13C, MAT2A, DRC10, MTND6P18, CDC34, RUVBL1, UNCX, CRB2, BARHL1, GPM6A, CTAGE14P, GRAMD1B,
CACNG7, MSANTD4, TRIM48, SEMA5B, POU3F1, CADM4, LRRC55, VANGL2, MORN4, MARVELD3, IGFBP2, FIGN, KCNE2, ZSCAN5B, CA10, SKOR1, CNTN6, MAB21L3, NALF1, MIX23P1, PRAMEF15, RP3-511B24.5, AC006461.2, SBK1, TCF7L2,
ZSWIM6, CDH2, RP11-83A24.1, RPS17P1, RFX8, RGMB, ZSCAN4, PRDM12, PLXNA3, ZFTA, CRH, PRAMEF19, PCGF2, MARCKSL1, ELFN1, TPRX1, ROBO3, CTB-25J19.1, TENM3, TUBB2B, ZNF439, CCNYL1, MYH10, ACTG1, PRAMEF27,
WIPF3, KIAA1191, PRAMEF6, NES, HNRNPCL2, NTPCR, ZIC1, IGF2BP2, DUXA, LEUTX, KHDC1P1, PTPRN2, PRAMEF25, PRAMEF4, PRAMEF11, FGFBP3, YTHDF1, RANBP10, MAGED4B, PDCL3P4, PEG10, DPYSL5, PRAMEF9, TMEFF1, CFAP20DC,
CERS5, PRAMEF18, ARHGAP21, RP11-554D14.4, RP11-88I21.1, B4GALNT4, ROR2, TPSG1, FSCN1, RADIL, EN2, NAV1, SOX1, HSFY2, ZNF679, HMGN1, EFNB2, MAP1LC3C, PRAMEF5, RP11-67P15.1, GGACT, DBN1, RP11-325O24.5, MBD3L3, POU3F3,
SEMA4C, AC096649.1, NACAD, C16orf86, LAMC1, HMGB3P6, AUTS2, DECR2, ARL6IP1, CDH6, ADGRG1, GPR151, CNTFR, BCL7A, MVB12B, AACS, CNTN5, RP1-276J11.2, UBE2Q2P1, PRAMEF14, FRMD4A, FAM222B, MSANTD2, RP11-495P10.10, MBD3L2,
FN3KRP, AC009977.1, TMEM200B, DENND2A, RRN3P3, CDRT4, PRAMEF22, GFOD1, TRIB2, CDIP1, BASP1, SCRN1, LHX5, NDRG4, ARHGEF9, PAFAH1B3, PTMS, SPSB4, ADAMTS7, SDC2, KLF17, RP1-232L22__B.1, RPS15AP38, SMARCA4, EPHB2,
KIF1B, ZCRB1, AGAP3, H3P12, TUBA1A, CROCCP3, SBF2, MDK, CBX2, PURG, PRAMEF17, TIPE3, PTF1A, TTYH3, NUTM2D, KRAS, SEPTIN11, ATPAF1, GDF10, HNRNPCL3, GPR27, VIM, POU4F2, HDHD2, CDON,
LLGL1, DPYSL3, QKI, COL11A1, ZIK1P1, INSM1, CSNK1E, MN1, CTB-50L17.10, TMEM163, PRRG3, RACK1, AF111168.1, PRKRIP1, PRAG1, PHF5A, IGDCC3, PLEKHA8, DLL3, SHROOM2, ARVCF, SSTR3, ANKRD26, STMN3, APC2,
CACNA1D, PRAMEF20, DMBX1, TPBGL, SOBP, HOMER2, COL1A2, TSPAN11, KCNK10, CTD-2218G20.1, CDK2AP1, ZNF423, FMC1, SKOR2, PRTG, RTL8C, NHLH1, IRX2, TAF7L, MLN, LRRN1, SEC63P1, PCDHGB6, TRAPPC4, CBX1
